GO term: response to progesterone
Species: Canis lupus familiaris
Database: Gene Ontology annotations
Description: Any process that results in a change in state or activity of a cell or an organism (in terms of movement, secretion, enzyme production, gene expression, etc.) as a result of a progesterone stimulus.
Identifier: GO:0032570
Synonyms: response to progesterone stimulus
Parent terms: is a response to steroid hormone; is a response to ketone
Child terms with annotated genes: cellular response to progesterone stimulus (1)
Aspect: biological process
Evidence codes: IBA biological aspect of ancestor; IEA electronic annotation; ISS sequence or structural similarity

Genes annotated directly (2):
- CSN1S1 (casein alpha s1): involved in, IBA; IEA
- TGFB1 (transforming growth factor beta 1): involved in, IEA; ISS

Genes annotated directly: involved in, IEA (6):
- ABHD2 (abhydrolase domain containing 2, acylglycerol lipase)
- TGFB2 (transforming growth factor beta 2)
- TGFB3 (transforming growth factor beta 3)
- UBE3A (ubiquitin protein ligase E3A)
- WBP2 (WW domain binding protein 2)
- YAP1 (Yes1 associated transcriptional regulator)

Further genes annotated to more specific terms (1):
- VPS54 (VPS54 subunit of GARP complex)
